RASSF1
Homo sapiens, miEAA, miRTarBase mature

microRNAs (10):
- hsa-miR-181a-5p
- hsa-miR-186-5p
- hsa-miR-129-2-3p
- hsa-miR-181b-5p
- hsa-miR-19b-3p
- hsa-miR-373-3p
- hsa-miR-744-5p
- hsa-miR-130b-3p
- hsa-miR-124-3p
- hsa-miR-1-3p
